Gene set: Microphthalmia
Species: Homo sapiens
Database: Enrichr library Jensen DISEASES
Set type: genes associated with a disease
Resource: http://diseases.jensenlab.org/

Genes (26):
- SNX3 (sorting nexin 3)
- BMP4 (bone morphogenetic protein 4)
- SMOC1 (SPARC related modular calcium binding 1)
- NAA10 (N-alpha-acetyltransferase 10, NatA catalytic subunit)
- RAX (retina and anterior neural fold homeobox)
- BCOR (BCL6 corepressor)
- SHH (sonic hedgehog signaling molecule)
- GDF6 (growth differentiation factor 6)
- PAX6 (paired box 6)
- HMGB3 (high mobility group box 3)
- SIX6 (SIX homeobox 6)
- HMX1 (H6 family homeobox 1)
- ALDH1A3 (aldehyde dehydrogenase 1 family member A3)
- HCCS (holocytochrome c synthase)
- STRA6 (signaling receptor and transporter of retinol STRA6)
- TENM3 (teneurin transmembrane protein 3)
- MAB21L2 (mab-21 like 2)
- RARB (retinoic acid receptor beta)
- VAX1 (ventral anterior homeobox 1)
- ABCB6 (ATP binding cassette subfamily B member 6 (LAN blood group))
- MFRP (membrane frizzled-related protein)
- SOX2 (SRY-box transcription factor 2)
- VSX2 (visual system homeobox 2)
- RBP4 (retinol binding protein 4)
- OTX2 (orthodenticle homeobox 2)
- GDF3 (growth differentiation factor 3)
